retinitis pigmentosa 18
Xenopus tropicalis, Alliance of Genome Resources disease annotations

A retinitis pigmentosa that has material basis in mutation in the PRPF3 gene on chromosome 1q21.

Identifier: DOID:0110356
Synonyms: PRPF3-related condition; PRPF3-RELATED DISORDERS; RP18
Parent terms: is a autosomal dominant disease; is a retinitis pigmentosa
Evidence codes: IEA electronic annotation

Associated genes (1):
- prpf3 (pre-mRNA processing factor 3): implicated via orthology, IEA based on PRPF3 (Hsa), Prpf3 (Mmu)
